PDIA4
Homo sapiens, Harmonizome dataset Pathway Commons Protein-Protein Interactions

protein disulfide isomerase family A, member 4.  (NCBI Entrez Gene Database, 9601)

Link: http://www.ncbi.nlm.nih.gov/gene/9601
Set type: interacting protein
Association: protein-protein associations from low-throughput or high-throughput protein-protein interaction data
Measurement: association by data aggregation

Genes (772):
CALCOCO2, RPL18, COPB1, EEF1D, RUVBL1, RPLP0, DCPH1, HEATR1, SSBP1, HSPA8, RAB7A, SEC22B, STK10, NME2, NAT10, HNRNPH3, RAB10, HADHB, LIMD1, EFTUD2, RPL17, KRT19, YWHAQ, TPR, PDPK1,
HNRNPA3, VPS45, MYDGF, TRAP1, ABCD3, PYGB, KRT7, SIK3, CTTN, EIF3H, LDHA, GAPDH, TUBA1A, TBK1, MYH9, HNRNPH1, PFN1, TXNDC5, CFL1, STK3, FUS, RPS13, TMED2, HNRNPM, ANP32B,
TUBB2A, RAP2C, DDX20, PCBP1, RACGAP1, MAP1B, ASS1, EXOSC10, POFUT1, RPS16, XRCC6, DES, NFU1, CALR, SDF2L1, ANXA3, SUB1, PSMD2, MRE11, TPM3, RPS2, SF3B4, HMGB1, AHCY, CAD,
EEF1A2, HNRNPU, OSBPL3, MED14, HDHD5, GADD45G, RPS26, HSPA4, PIGK, CLIC1, RPLP2, SQOR, CKMT1A, KRT17, ALYREF, LDLR, AHNAK, DAGLB, PKLR, CALM1, HNRNPDL, HADHA, MAPK8, NRF1, RPL10,
KRT18, CAT, JUP, CHMP2A, RPL12, DDX39B, COPG1, RUVBL2, PRKN, KRT14, CDC73, ALDH3B1, PUF60, APOB, DYNC1I2, ACO2, RPL13, ATP2A2, ACTC1, ALDOA, YWHAZ, CLTCL1, RPS29, KRT6B, PRDX4,
S100A9, SOD2, EPRS1, DDX3X, MLEC, PRKAR2A, SARS1, FLG2, HMGB3, IQGAP1, ELAVL1, EIF3L, ACAA1, ARPC4, HNRNPC, BCL2L1, EPPK1, FLII, STRAP, UGDH, BTF3, ANXA2, SLC25A6, CHLSN, KRT8,
PLOD1, NAXE, OAT, HRNR, ANP32A, LIMA1, OGFOD1, HSP90B1, PSMC6, MOGS, CAPNS1, TGM3, CAMKK2, UBA52, SFPQ, OXSR1, PGAM1, SUCLA2, PRPF19, TUBA1B, TNK2, PSMA5, PTGES3, PRKDC, UBE2L3,
FASN, DDB1, KRT1, GLS, PTMA, PABPC4, RPL27, CLU, ABCF1, HDAC6, CYC1, ITGA2, DDR1, RPL37A, GLB1, PEF1, CSE1L, RPL10A, ERO1B, YWHAG, PSMC5, PFKP, EIF4G1, PRKACA, ESYT1,
ECPAS, SHCBP1, GRWD1, RPS27, RPL15, STK24, CAMK2D, MCM5, PAFAH1B2, SMC4, KRT9, FSCN1, SERPINH1, PGK1, FIS1, ERP29, RPL6, STIP1, VDAC3, TIMM9, YBX3, ARF1, SLC3A2, RTCB, SLC25A13,
IMMT, PPP2CB, ACTN1, ABAT, MYO1E, G6PD, RARS1, CCT4, NQO2, MARK4, VDAC2, RPL14, ULK3, MCM6, KRT80, ARHGAP1, ATP5F1B, NACA4P, ETFA, HEBP2, BCAP31, PLPBP, RPL19, ACLY, TXNDC12,
CANX, EEF1B2, TUBA1C, BSG, SRSF6, STAU1, CAND1, DTD1, PRKAB1, RPS10, EIF3D, TPI1, CCT6A, PHGDH, PPP1R2, SRP14, CDK2, GTF2I, AZI2, RPS8, ARF4, ACAD9, SNRNP200, XPO5, P4HA2,
GSN, SLC30A7, PRKCSH, SPTAN1, RPL24, RPS21, TP53BP1, RCN1, ITGB4, VDAC1, P4HB, APMAP, PHB2, GSK3A, TUBB4B, CALU, PRKAB2, PTGES2, GOLGB1, FLNB, PSMA6, MESD, ISOC1, SURF4, AP3D1,
HSP90AB1, PPL, MYH10, P3H1, CDH2, RPL31, PRDX5, RPS6KA4, HSP90AA1, FUBP1, LMNA, IGF2BP3, RANBP6, PRDX6, H4C6, MSI2, HNRNPA1, ARG1, PTK2B, RPS23, ATIC, EIF4A1, MVP, PPIF, YWHAH,
RANBP2, SNRPD2, NOP2, RAB11A, PSMC2, MSH6, PSMA7, UPF1, FAM120A, CAND2, PSMD6, ATP2A3, PRKCA, EIF3B, RPS3A, KRT10, MELK, PCK2, KIF23, NME1, PUS1, ABHD10, AIMP1, SYNE1, GAK,
RPS11, DDX49, TWF2, EIF2B1, RPN1, SRPK1, TNPO1, EIF5A, NSUN2, KRT77, CCT5, RPS3, PKN2, HNRNPA2B1, MDH2, PAFAH1B1, ACTN4, IPO4, GSTP1, VPS35, S100A2, HSPH1, PLEC, GOT1, ILF2,
ALDH3A2, PDCD6, EIF3G, SIRT7, POLR1C, TNK1, COLGALT1, ENO1, RPS20, SPTBN1, PSMA4, GOT2, SFXN1, RPL8, HSD17B10, HSPA5, C11orf68, AIFM1, EIF3K, SIN3A, VIM, RRBP1, SF3B1, GARS1, CDK5,
TG, TOR1B, COPA, GPC5, TACSTD2, SYNCRIP, LDHB, OTUB1, PCNA, PRPF6, CDK3, RPL3, NHERF1, TUBB, DYNC1H1, EEF2, VAPA, XPO1, TFRC, HLA-B, PSMC3, UNC45A, MDM2, KARS1, PRDX3,
ITGB1, TNIK, GRPEL1, RPL35A, VCP, EIF3I, RPL23, IPO7, SUMF2, POLR1A, MAPK14, HBA2, RPN2, MARS1, DSC1, TBKBP1, RPS6KA1, ERO1A, EEF1G, SEC23A, CLTC, MSN, RAB14, DSG1, GLUD2,
TCP1, SF3B2, PLCB3, PTPN1, GYS1, DDX39A, CCT7, ARFGEF2, HK1, SGPL1, YWHAB, PSMA2, COPB2, ACADVL, CAP1, FER, IDH2, EIF3A, RPS6KA3, NUCLEOLIN, DLAT, IKBKE, YBEY, TUBB3, SRSF1,
EIF3C, YWHAE, ANXA1, PPIB, EIF3F, GTF3C4, RPS14, TMX1, HNRNPK, AP2M1, TAGLN2, INPP4B, UBA1, RPL27A, BZW1, RPL11, NSDHL, DCD, HNRNPAB, TNPO2, HSPA1B, CTNND1, SQSTM1, PRXL2A, NPM1,
GEMIN4, KRT5, GPRC5A, TUBA3C, H2AX, DDX5, ANXA5, RPS6, UBC, CSNK2A1, DHX15, RPS25, KYNU, SIK2, HYOU1, RPL7, HLA-DRA, DARS1, RPS4X, HDDC2, LYZ, PIM1, ATF2, TMED10, RPS18,
MARK3, S100A4, EIF2S2, FLNA, RPL30, LAMB2, BASP1, EZR, ATP1A1, GPI, RAB1A, CYCS, PKM, EIF4G3, HSPB1, TYSND1, FERMT2, MARK2, ZNFX1, S100A10, NONO, UBR4, RECQL, TUFM, RPL13A,
TANK, HNRNPF, YBX1, PSMD13, TIMM44, ACOX1, AAK1, RPS28, DYNC1LI2, MTTP, DYNLL1, NUMA1, TKT, DDOST, HUWE1, RPS15A, CDK1, AP2B1, FH, MDN1, SPR, RPL5, SERBP1, ALDH7A1, RHOC,
PSMB2, CS, TRIM28, KRT78, DLST, MTHFD1, PRDX2, MARCKS, AARS1, CD44, RPS24, PSMC1, QARS, KRT4, FKBP1A, RPLP1, DHX9, TOR1A, PRKAA1, PRKAA2, NAP1L1, DNAJC13, HSPA9, PABPC1, ACTB,
PRCP, NIF3L1, MATR3, HSPE1, PRKAG1, SYK, CPS1, STK4, IGF2BP1, PPIA, SLC25A12, TRIM25, PSMD11, NPEPPS, SRP9, PSMD3, AURKB, GSK3B, FKBP10, KRT13, PRKAG2, TPM4, RACK1, HSPA1L, ALB,
RPSA, PRDX1, VAT1, KRT2, CMBL, DHX29, COPE, RTN4, RPL22, CCT2, RBMX, PCBP2, TATDN1, DYNC1LI1, RAB11B, IDS, RAN, AIMP2, CNDP2, RANGAP1, PSMB4, PA2G4, RPS12, CTSD, UQCRC2,
PRPF8, LRPAP1, RAP1GDS1, RMDN1, RBBP7, AURKA, PLOD2, S100A11, EIF4A3, ASAH1, HACD3, CKAP4, TUBB1, CTNNB1, PSMC4, PRKCD, PGM2, OPA1, GSS, SKIC8, RPS9, MYL6, KRT15, CIAO2B, RPL18A,
LARP1, TFG, ATP5F1A, PSMB1, VWF, TPM1, RAB2B, WDR1, PFKL, HNRNPD, CAMK2G, PPP2R2D, ACACA, PRMT1, RPS19, EEF1A1, HSD17B4, HEXA, SNRPD3, UQCRC1, DSP, RPS7, SLC2A1, HSPD1, RPS5,
RAB2A, LARP4B, BMP2K, SF3A1, APEX1, PSMD1, NAE1, VCL, CUL3, KTN1, GNB2, RPL7A, RPS6KA6, EWSR1, NACA, KRT6A, PSMD4, HNRNPR, HIBCH, HNRNPL, PLAA, GNL3, IDH1, PARP1, KRT16,
LGALS3BP, TRAF6, IARS1, ATP5PO, CAPRIN1, CIAO1, PDIA3, MAP3K11, AHSG, DDX21, TUBA4A, SHMT2, GCN1, CAVIN1, NME2P1, SFN, SF3B3, TXN, ILF3, RPL4, ASNS, FBXO22, DNM1L, KPNB1, PSMD12,
NENF, LARS1, PDIA6, CAPN2, CAMK1D, GANAB, TMED9, AP2A1, TBCB, PHB1, NUAK1, PKN1, RPL23A, PSMB3, GEMIN5, XRCC5, CCT3, ALDOC, ARF3, EIF3E, S100A8, DLD
